Organism: Homo sapiens
Source: Orphanet rare diseases and associated genes

Associated genes (1):
- YAP1 (Yes1 associated transcriptional regulator): disease-causing germline mutation(s) (loss of function), PMID:24462371

Disease: Uveal coloboma-cleft lip and palate-intellectual disability
A rare, genetic, multiple congenital anomalies/dysmorphic syndrome characterized by uveal coloboma (typically bilateral) variably associated with cleft lip, palate and/or uvula, hearing impairment, and intellectual disability. The spectrum of eye involvement is also variable and includes iris coloboma extending to the choroid, disc, and/or macula, microphthalmia, cataract, and extraocular movement impairment.
Identifier: ORPHA:1473
Parent terms: is a Anterior segment developmental anomaly with extraocular manifestations; is a Orofacial clefting syndrome; is a Multiple congenital anomalies/dysmorphic syndrome-intellectual disability; is a Genetic multiple congenital anomalies/dysmorphic syndrome-intellectual disability
